XRN2
Homo sapiens, miEAA, miRTarBase mature

microRNAs (17):
hsa-miR-186-5p hsa-miR-4477a hsa-miR-548ac hsa-miR-548ae-3p hsa-miR-548ah-3p hsa-miR-548aj-3p hsa-miR-548am-3p hsa-miR-548aq-3p hsa-miR-548bb-3p hsa-miR-548d-3p hsa-miR-548h-3p hsa-miR-548j-3p hsa-miR-548x-3p hsa-miR-548z hsa-miR-606 hsa-miR-760 hsa-miR-9-5p
